Compound: Resazurin sodium
Species: Homo sapiens
Database: Probes & Drugs

Targets (22):
- APEX1 (apurinic/apyrimidinic endodeoxyribonuclease 1): biochemical pActivity 4.9
- CASP6 (caspase 6): biochemical pActivity 6.54
- CTNNB1 (catenin beta 1): cellular pActivity 5.14
- FBXO3 (F-box protein 3): biochemical pActivity 5.35
- FFP: biochemical pActivity 4.35
- GAA (alpha glucosidase): biochemical pActivity 4.65
- GLMU: biochemical pActivity 4.23
- KDM4E (lysine demethylase 4E): biochemical pActivity 4.55
- KMT2A (lysine methyltransferase 2A): biochemical pActivity 4.45
- L3MBTL1 (L3MBTL histone methyl-lysine binding protein 1): biochemical pActivity 5.5
- MAPK1 (mitogen-activated protein kinase 1): biochemical pActivity 4.8
- MAPT (microtubule associated protein tau): biochemical pActivity 5.3
- MEN1 (menin 1): biochemical pActivity 4.5
- MEX-5: biochemical pActivity 4.42
- NPSR1 (neuropeptide S receptor 1): biochemical pActivity 5.5
- PHKA2 (phosphorylase kinase regulatory subunit alpha 2): biochemical pActivity 4.55
- PKM (pyruvate kinase M1/2): biochemical pActivity 4.55
- POLB (DNA polymerase beta): biochemical pActivity 4.2
- RECQL (RecQ like helicase): biochemical pActivity 4.8
- RORC (RAR related orphan receptor C): biochemical pActivity 4.45
- TGR: biochemical pActivity 5.65
- THRB (thyroid hormone receptor beta): biochemical pActivity 6.42
